Organism: Rattus norvegicus
Source: Rat Genome Database disease ontology annotations
Evidence codes: ISO sequence orthology

Genes annotated directly (1):
- Wdr4 (WDR4 tRNA N7-guanosine methyltransferase non-catalytic subunit): ISO from OMIM; ISO from ClinVar PMID:25741868

Disease: microcephaly, growth deficiency, seizures, and brain malformations
A syndrome that is characterized by intrauterine growth retardation, postnatal growth deficiency with severe microcephaly, and poor or absent psychomotor development, and that has material basis in homozygous mutation in the WDR4 gene on chromosome 21q22.
Identifier: DOID:0081051
Synonyms: MIGSB
Parent terms: is a microcephaly; is a epilepsy; is a syndrome; is a Growth Disorders; is a Nervous System Malformations
